Organism: Gallus gallus
Source: Gene Ontology annotations
Aspect: molecular function
Evidence codes: IBA biological aspect of ancestor

Genes annotated directly (1):
- LOC121110414 (corticoliberin-like): enables, IBA

GO term: corticotropin-releasing hormone receptor 1 binding
Binding to a corticotropin-releasing hormone receptor 1 (CRHR1). CRHR1 is the major subtype in the pituitary corticotroph, and mediates the stimulatory actions of corticotropin-releasing hormone on corticotropin hormone secretion. CRHR1 are also located in cortical areas of the brain, cerebellum and limbic system.
Identifier: GO:0051430
Synonyms: CRHR1 binding; type 1 corticotropin releasing factor receptor binding; type 1 corticotropin-releasing factor receptor binding
Parent terms: is a corticotropin-releasing hormone receptor binding
